congenital myopathy 5
Xenopus tropicalis, Alliance of Genome Resources disease annotations

A congenital myopathy that is characterized by the onset of muscle weakness in infancy manifest as neonatal hypotonia, delayed motor development, and often distal contractures and that has material basis in homozygous or compound heterozygous mutation in the gene encoding titin (TTN) on chromosome 2q31.

Identifier: DOID:0081341
Synonyms: CMYO5; CMYP5; Congenital Myopathy 5 with Cardiomyopathy; Early-Onset Myopathy with Fatal Cardiomyopathy; EOMFC; Salih Cmd
Parent terms: is a cardiomyopathy; is a autosomal recessive disease; is a congenital myopathy
Evidence codes: IEA electronic annotation

Associated genes (1):
- ttn (titin): implicated via orthology, IEA based on TTN (Hsa)
